Organism: Homo sapiens
Source: DSigDB
Evidence: text mining of abstracts

Genes named with it (191):
- CYBB: PMID 23389458, 21084672, 25054130, 24220118, 23178655, 23178655
- NOX4: PMID 23001844, 23389458, 24961103, 21071935, 23156721, 22549734
- ABCA1: PMID 23158947, 22686083, 22926403, 24752040, 24719980, 24719980
- CYP2C8: PMID 21425780, 23156991, 19929308, 24974464, 22942722, 22342832
- GPX1: PMID 21354289, 23351962, 24036471, 22508065, 21679740, 23340606
- NFKB1: PMID 20230686, 23330368, 19758795, 20474069, 23843977, 23986970
- CA3: PMID 21137661, 19834880, 22446402, 22648583, 20968039, 19728004
- SLC2A2 (solute carrier family 2 member 2): PMID 24477262, 23760565, 23807415, 22689208, 22065862, 21826171
- GP6: PMID 20159856, 21216462, 19699280, 19699280, 21296063, 21136146
- PTPN1 (protein tyrosine phosphatase non-receptor type 1): PMID 22693905, 22693905, 20923502, 20815701, 22363882, 20626057
- WDTC1 (WD and tetratricopeptide repeats 1): PMID 22758792, 22481269, 20420481, 19795500, 22322891, 23583906
- MOK: PMID 20972729, 23698784, 22883526, 20302881, 24223616, 24465790
- HBA1: PMID 23012932, 23645234, 21091881, 24812692, 20585934, 24195027
- SYP: PMID 19886913, 21827858, 20398714, 22062134, 22970294, 22266016
- LPL: PMID 23892011, 20231880, 23691181, 21216462, 19699280, 21544727
- PLB1: PMID 23895703, 23895703, 21470409, 22137362, 19882101, 23811535
- BCL2L1: PMID 24454684, 24326522, 24811082, 20399959, 20809533, 20719903
- OCLN: PMID 20717745, 21178141, 24204392, 21139695, 21715347, 23745582
- TM7SF2: PMID 23454152, 21963653, 22266016, 20832563, 20821229, 23059402
- IGF1: PMID 22194889, 20215428, 24968071, 23406214, 23500454, 24211301
- ASRGL1: PMID 22805719, 23572796, 22736887, 24374436, 23467959, 22327044
- VDR: PMID 20506379, 23684983, 20878391, 23899497, 22221397, 22169009
- THBS1: PMID 20215829, 20215829, 21390578, 22003531, 21740848, 21740848
- HEBP1: PMID 23227273, 22978402, 22342224, 22531820, 23251339, 24720784
- ACHE: PMID 20122991, 21999734, 20026275, 22959057, 23838966, 20690072
- TLR2: PMID 20733560, 21498084, 21617141, 20628242, 20628242, 23874797
- IL10: PMID 21344139, 21344139, 22076555, 22076555, 23523576, 23968688
- SMAD2: PMID 20979836, 19834880, 20502052, 23928372, 20136517, 23343143
- HBB: PMID 19768556, 23423956, 20972729, 21246619, 21559266, 22484004
- SCARNA5 (small Cajal body-specific RNA 5): PMID 22505191, 21257259, 20428759, 21340685, 20382206, 21887474
- TRIB3: PMID 24746137, 21390578, 21390578, 19996382, 19996382, 22003531
- MMP9: PMID 22969058, 23089644, 23089644, 21486558, 21486558, 23879836
- PON2: PMID 22291696, 23370296, 23370296, 20638992, 22536214, 23207871
- FGF13: PMID 21500592, 22883977, 24452195, 20190407, 19759273, 20953209
- DES: PMID 23338634, 21326079, 23000950, 24134725, 20832580, 22056625
- REXO1L1P: PMID 23340606, 23928499, 21242065, 22803325, 22811599, 22085676
- HTR4: PMID 22609798, 21780177, 21780177, 24597211, 24012613, 24012613
- AURKB: PMID 20414044, 20849865, 21816138, 24330662, 23996345, 24423257
- DDR2 (discoidin domain receptor tyrosine kinase 2): PMID 21658395, 21673963, 20514922, 20487237, 21790657, 23112395
- NGF: PMID 21374586, 23901462, 22044876, 20560879, 24432562, 20090306
- IL6: PMID 21364643, 21295287, 25036159, 23676315, 23773694, 19995546
- MMP1: PMID 21488874, 20082587, 21342246, 21533831, 24985577, 23796502
- ALB (albumin): PMID 20462047, 20501395, 23144989, 23625639, 24203494, 21113213
- FOXO3: PMID 24498304, 24492855, 24968071, 23792339, 23757118, 22041455
- REG3A: PMID 20919961, 22395480, 24161538, 24262796, 24262796, 21245462
- ACKR5: PMID 23529229, 23529229, 23010641, 23010641, 20817186, 21191784
- EGFR: PMID 20187444, 22505191, 22290256, 21330660, 23716797, 23053638
- CCN2: PMID 22553533, 22594103, 22053730, 20039857, 24631139, 23000098
- KNG1: PMID 20603171, 22369720, 20302881, 22452988, 23276664, 22394031
- APRT: PMID 21742060, 22758792, 20420481, 19795500, 23238038, 22289199
- AKR1B1: PMID 23160328, 24843470, 23701654, 21391839, 23101909, 21636809
- CDCA7L: PMID 20408754, 24089243, 22423571, 24685144, 20236533, 20838865
- GFAP: PMID 22392117, 23185773, 20483006, 22903129, 21562080, 22410672
- CALCA (calcitonin related polypeptide alpha): PMID 24595226, 22044876, 24265744, 21816138, 21822422, 21546103
- EPHB2: PMID 21374061, 24008687, 21330660, 23226517, 23562514, 21254272
- STAT3: PMID 22378781, 22378781, 21519350, 19995546, 24682898, 23857508
- BCL2: PMID 21667436, 23747297, 22553633, 20650802, 20363911, 21374061
- HSD17B6: PMID 23118128, 20630857, 24434313, 21756530, 19847467, 19847467
- CDT1: PMID 21685928, 21685928, 21685928, 22498644, 22498644, 20108175
- LIG4: PMID 24157870, 22404748, 23133490, 19997073, 22912934, 24912512
- SST (somatostatin): PMID 22586489, 20455052, 22645227, 24220338, 20208321, 19901268
- NGFR: PMID 21295348, 21295348, 23065828, 23065828, 23365678, 23918145
- CXXC1: PMID 21750399, 22049796, 22619671, 24452713, 24162587, 21245462
- SLC7A1: PMID 24036471, 23936259, 23494125, 19803717, 19803717, 22475793
- CYGB: PMID 22393122, 20722995, 23247129, 20163193, 21047519, 22342832
- SLC17A5: PMID 24250639, 22097345, 23140911, 24076471, 22805719, 23572796
- IL1B: PMID 20587056, 20362663, 23339930, 24848621, 24014157, 20614480
- NFKB2: PMID 20230686, 20380796, 20380796, 23330368, 21326386, 22243699
- ATP8A2: PMID 19727731, 23201261, 23872101, 19890602, 20817950, 21145365
- INS: PMID 24058711, 23569784, 20225182, 22074781, 22072158, 21847009
- TNF: PMID 20406631, 21521716, 21731392, 23671873, 23666500, 21189913
- MMP2: PMID 20726708, 21106770, 22098918, 23000886, 23463906, 23458195
- NPHS1: PMID 22876457, 24303153, 21326079, 21191784, 22205229, 20466942
- IL27: PMID 23899994, 23142275, 23611540, 24456733, 24036218, 22704522
- FGF21: PMID 21099319, 20163718, 20163718, 23499715, 23499715, 24349242
- DPP4: PMID 21822422, 21822422, 21984837, 21093089, 21047519, 21047519
- LEP: PMID 21862611, 24007473, 23125848, 22109679, 20838752, 23886838
- TLR4: PMID 23554538, 23554538, 23773694, 24342620, 24342620, 23220232
- ARTN: PMID 20658772, 20658772, 20042376, 20042376, 20042376, 23762379
- G6PC1: PMID 22613592, 22613592, 23569914, 23569830, 23139131, 23139131
- ST3GAL4: PMID 22529472, 20660998, 22072158, 23210085, 22273265, 23124136
- SIRT1: PMID 19876588, 22544757, 24341361, 20008278, 23226517, 24142524
- CEACAM1 (CEA cell adhesion molecule 1): PMID 21752046, 22886636, 21512317, 22692333, 24378215, 23715621
- IL4: PMID 22076555, 22076555, 22526486, 23049540, 23510213, 21678423
- GGH: PMID 23124136, 23041157, 23832386, 20633105, 21464443, 21352888
- HSD11B1: PMID 23374518, 20869855, 24140466, 23497544, 22491236, 24969527
- KHSRP: PMID 23569914, 23569830, 23139131, 19689449, 23441481, 22178203
- SLC2A4 (solute carrier family 2 member 4): PMID 20230686, 20423005, 24329691, 24140466, 22065862, 21409411
- SORD (sorbitol dehydrogenase): PMID 24319744, 22423974, 22322891, 21388699, 22778522, 22355255
- IRS4: PMID 22686083, 22820932, 22693905, 22693905, 21055450, 21530660
- HK1: PMID 24079832, 22484004, 23652994, 23096014, 22331134, 23525487
- ADIPOR1: PMID 23922494, 24683323, 21586697, 21548839, 22820128, 24576329
- CBL: PMID 21502283, 22469179, 22464549, 24019821, 24019821, 22234359
- PARP2: PMID 20196134, 22246237, 22820184, 22401980, 23593019, 21183466
- IFNG: PMID 19887117, 22704522, 24076200, 25009576, 20614480, 20661005
- ROCK1: PMID 25020556, 20127828, 22062134, 24199466, 23832386, 23832386
- GINS1: PMID 21500592, 24662110, 21315740, 22456698, 22564814, 20446238
- GLP1R: PMID 24643781, 24754994, 24329968, 20688733, 21810596, 23183176
- INSR: PMID 20026275, 22611938, 21374061, 24477262, 22342406, 21586696
- DECR1: PMID 20699119, 23928499, 22373645, 23757451, 21056551, 22033153
- PRDX2: PMID 24514075, 22389488, 23358882, 24261449, 20874687, 20874687
- GCK: PMID 20396674, 23701654, 22401980, 22392912, 22740691, 24477262
- UBL4A: PMID 25076344, 22152779, 21789888, 23199713, 24488064, 23656171
- OPTN: PMID 21481780, 22815931, 23797801, 22069255, 23252631, 23252631
- ROS1: PMID 23103904, 20942804, 22690337, 23100198, 20630072, 23751425
- CXCL12: PMID 20110858, 23555743, 22851545, 20415690, 21567300, 21567300
- NCF1: PMID 23595962, 25054130, 23957015, 22549734, 20399799, 21063899
- CMA1: PMID 21786536, 21234734, 21390578, 23712504, 23712504, 22003531
- MPO: PMID 23036996, 22150556, 21316771, 21453698, 22170092, 23845566
- RPS19: PMID 22311416, 23457495, 21983986, 20878391, 22123611, 22891211
- MPP2: PMID 24746137, 22194889, 19901268, 20231880, 23213352, 20881452
- SOD1: PMID 21851636, 21351445, 24824382, 21794102, 24397406, 22502748
- PDX1: PMID 23158947, 21457125, 21675121, 22949652, 24089243, 23142317
- CYCS: PMID 21798520, 22879465, 23001844, 21719578, 19966057, 23680671
- PRRT2: PMID 20730619, 20637778, 22463764, 20665664, 20946622, 22560942
- NSG1: PMID 21909958, 22648583, 20429050, 22871735, 22744176, 22933890
- ACE: PMID 20849865, 21804622, 21816138, 24175564, 23975725, 21921804
- APEX1: PMID 22818187, 24400589, 24872679, 24335147, 21552545, 22963080
- ACE2: PMID 23963072, 23963072, 21845306, 22110472, 22340266, 22475818
- TAOK1: PMID 23211366, 23089644, 20380796, 21167912, 21326386, 19758795
- CYBA: PMID 23905384, 24382244, 22542658, 24576329, 22564708, 21267711
- MGMT: PMID 23346075, 23505468, 24377476, 23686298, 23397067, 19740564
- CD4: PMID 21767994, 23917725, 21983870, 23142275, 21116786, 22286547
- ALDH1B1: PMID 24510790, 23142317, 23142317, 20957334, 25019090, 22737913
- DIANPH: PMID 21606643, 23376814, 24605713, 24203494, 21393073, 23266672
- CEBPZ (CCAAT enhancer binding protein zeta): PMID 20150688, 21257259, 22033153, 23499715, 23364451, 23364451
- NONO: PMID 20372981, 21373934, 22701621, 23647015, 19847467, 23525487
- IGFBP1 (insulin like growth factor binding protein 1): PMID 22018138, 22815931, 22194889, 22820932, 20919961, 23150171
- POLD4: PMID 23710226, 20818497, 20182516, 24452713, 23064900, 20397731
- SCD: PMID 24824687, 23895703, 22137362, 21300842, 19882101, 23811535
- HIF1A: PMID 20005221, 23251655, 23251655, 23712867, 24502509, 24502509
- DNTT (DNA nucleotidylexotransferase): PMID 22005105, 22164206, 23238821, 23620139, 23233788, 23099256
- ESR1: PMID 23160328, 23406558, 20801139, 24902786, 23209733, 22729753
- KIT: PMID 22000930, 21265880, 21265880, 20476577, 21628951, 20637466
- PPARG: PMID 22570298, 21928670, 21311050, 20369229, 22967957, 21672194
- FOXO1: PMID 22819564, 22406641, 22860063, 22041455, 24829401, 20200974
- RHO: PMID 24550355, 19907026, 21498619, 21273798, 24432689, 22349410
- CASP8: PMID 23670348, 21295348, 21983986, 23499715, 21719578, 22138721
- GJA1: PMID 24378994, 24378994, 23327647, 25065281, 22455314, 21567444
- RNASEH2A: PMID 20445124, 20817186, 21372692, 23710226, 22463764, 24535553
- DHFR: PMID 23201261, 23262803, 25013896, 23773982, 23620811, 23620811
- TAS2R62P: PMID 23236499, 23150171, 24228859, 24697838, 20819221, 21044348
- SLC25A20: PMID 24824382, 21798520, 19834880, 21722676, 22779191, 23628656
- TYRP1: PMID 22137491, 22703605, 20923497, 21518568, 20203087, 22610400
- AGT: PMID 20423855, 24676640, 24862547, 22153801, 21226457, 21473733
- VIPR1: PMID 21465938, 24264229, 23112417, 23112417, 23416022, 24800330
- PCNA: PMID 23012932, 21966943, 21845883, 24482224, 20187441, 19865180
- MSC: PMID 21672646, 22480834, 21304603, 23026513, 20836700, 22004871
- GCG: PMID 22072158, 22115895, 22326794, 23051152, 21411513, 21285404
- ZNF273 (zinc finger protein 273): PMID 23267764, 20724798, 21624647, 23400989, 24379355, 21315740
- ATP1A3: PMID 21325865, 21870002, 22232549, 22247452, 21079355, 21245462
- PLXNA3: PMID 22272082, 24199929, 24466263, 23224713, 23228988, 23302736
- AATF: PMID 20369229, 22739110, 22285388, 22701248, 23832386, 23087135
- IDE: PMID 23236290, 22936005, 20981553, 23199713, 23958944, 23512416
- SETD2: PMID 23872577, 21689648, 22110070, 23252631, 23719521, 24963878
- VEGFA: PMID 23110611, 21302394, 21113173, 21785742, 22888345, 23369362
- MMEL1 (membrane metalloendopeptidase like 1): PMID 19846210, 23736780, 24499567, 24465045, 25047034, 22493899
- NPHS2: PMID 23573468, 19806361, 24247359, 23476687, 20422398, 22848482
- TRAPPC9: PMID 23642847, 22570298, 21632142, 23326781, 22445458, 23173624
- NEUROG3: PMID 21558806, 24969979, 23573363, 22949652, 21734788, 21734788
- RASGRF1: PMID 24089510, 21261106, 20404034, 21255810, 20606315, 21177088
- BDNF-AS: PMID 20560879, 21945451, 23838966, 24877042, 20184279, 22005105
- HMOX1: PMID 20348279, 22342224, 22205229, 23611540, 23092315, 21970972
- KDR: PMID 21915494, 21672194, 22464549, 22505191, 24812692, 23714230
- APP: PMID 21069392, 21602593, 23996345, 22938075, 23457495, 21055450
- ISYNA1: PMID 20038896, 22568238, 22654617, 19783894, 22508065, 22819564
- MAPK3: PMID 20578962, 24346807, 24877742, 24877742, 20445124, 23879836
- XDH: PMID 22803804, 21224483, 20654064, 22811599, 20585363, 23843977
- IFNA1 (interferon alpha 1): PMID 21521716, 25022955, 20677802, 21193899, 21498084, 24292634
- IL2: PMID 25085663, 21295287, 20930514, 20930514, 24152426, 23527092
- PPT1: PMID 24514075, 22152777, 24045094, 20732924, 22050417, 19027327
- CASP3: PMID 24791064, 21988648, 21317984, 22764594, 20483006, 22401980
- ICAM1: PMID 19578010, 24499567, 21191784, 20601373, 24204392, 24204392
- VWF: PMID 24499599, 20222164, 21972802, 21628951, 21091881, 21967314
- PTGS1: PMID 20045370, 23209788, 22179968, 22179968, 19693696, 21701788
- ATP1B1: PMID 23218009, 24268597, 24908423, 24674626, 24343984, 20359464
- EGF: PMID 21785742, 22815931, 20187444, 22005565, 24493201, 22170383
- ATN1: PMID 23801221, 20122315, 23769064, 23573363, 23760565, 21730150
- TP53: PMID 24173284, 22978699, 21897876, 21561095, 21561095, 22172708
- MTOR: PMID 21354289, 23331005, 24682776, 20208321, 22406593, 24737099
- IL3: PMID 22000930, 20476577, 23555959, 23745035, 24517068, 19875700
- LDHA: PMID 20684294, 21546103, 21139264, 20600246, 24319744, 20190407
- PNPLA3: PMID 22594103, 20541528, 23262803, 23922494, 23608331, 24683323
- VCAM1 (vascular cell adhesion molecule 1): PMID 24499567, 20601373, 23762850, 24707343, 24676284, 24676284
- SERPINB2: PMID 22969058, 23715621, 21866671, 21866671, 23117722, 23427408
- PTK2B: PMID 21861051, 20729838, 23183538, 22472105, 22472105, 22936005
- HERC2: PMID 21562080, 24329691, 21960990, 21183729, 23193997, 24726496
- HSPA5: PMID 25009401, 21845883, 21257259, 22033153, 22075494, 21567075
- FN1: PMID 20380796, 21861051, 24631139, 23760286, 22474533, 21880831
- RYR1: PMID 24334252, 20372981, 20372981, 23883681, 22137362, 21421556
- EDN1: PMID 22799041, 23676315, 23676315, 24499567, 21191784, 22373645

Compound: streptozocin
